Disease: preterm premature rupture of the membranes
Species: Mus musculus
Database: Alliance of Genome Resources disease annotations
Description: A female reproductive system disease characterized by rupture of chorioamniotic membranes before 37 weeks of gestation.
Identifier: DOID:0111144
Synonyms: PPROM; preterm premature rupture of fetal membranes; preterm PROM (pregnancy)
Parent terms: is a female reproductive system disease; is a Fetal Membranes, Premature Rupture
Evidence codes: IEA electronic annotation

Associated genes (3):
- Serpinh1 (serine (or cysteine) peptidase inhibitor, clade H, member 1): implicated via orthology, IEA based on SERPINH1 (Hsa)
- F3 (coagulation factor III, tissue factor): marker via orthology, IEA based on F3 (Hsa)
- Tfpi (tissue factor pathway inhibitor): marker via orthology, IEA based on TFPI (Hsa)
